# autosomal recessive nonsyndromic deafness 86

Organism: Drosophila melanogaster
Source: Alliance of Genome Resources disease annotations
Evidence codes: IEA electronic annotation

An autosomal recessive nonsyndromic deafness that has material basis in mutation in the TBC1D24 gene on chromosome 16p13.

Associated genes (1):
- sky (skywalker): implicated via orthology, IEA based on TBC1D24 (Hsa), Tbc1d24 (Mmu)

Identifier: DOID:0110532
Synonyms: autosomal recessive deafness 86; AUTOSOMAL RECESSIVE NONSYNDROMIC HEARING LOSS 86; DFNB86
Parent terms: is a autosomal recessive nonsyndromic deafness
